# adult third abdominal nerve

Organism: Drosophila melanogaster
Source: Alliance of Genome Resources curated wild-type expression

Thin nerve containing only fine fibers that is found lateral and slightly anterior to the fourth abdominal nerve (Power, 1948; Court et al., 2020). It branches from the abdominal nerve trunk (Miller, 1950).

Genes expressed here (1):
- Lk (Leucokinin): (adult stage, immunohistochemistry) PMID:19941006; (adult stage, in situ reporter) PMID:19941006

Identifier: FBbt:00004107
Synonyms: Ab3Nv; abdominal segment 3 nerve; AbN3; first abdominal lateral nerve; FLA; nerve of the third abdominal segment
Parent terms: is a adult abdominal segment nerve
